ZNF738 (Homo sapiens): relations recorded in curated interaction databases

ZNF738 interacts with HECTD1 (BioGRID) [PMID 33961781]; KRBA1 (BioGRID) [PMID 33961781]; TRIM28 (IntAct/BioGRID) [PMID 28514442, 33961781, 35271311]; ZYG11A (BioGRID) [PMID 33961781].